PFOCR Pathways 2023
Organism: Homo sapiens
Source: Enrichr
Each entry lists genes read from a pathway figure of a published paper.

PMC7486457 F8: FTL1-PS2, FTL, FOCAD, GPX4, AKR1B1, FTH1, HMOX1, RPA1
PMC3085544 F1: SOCS3, STAT3, TSC2, TSC1, GRB2, JAK2
PMC3087811 F8: SMAD3, SMAD2, STAT3, SMAD7, TGFBR2, FOXP3
PMC3942330 F4: SRC, EGF, CASP9, AKT1, CASP3, RAC1, NOX1, EGFR
PMC5870602 F8: BGLAP2, COL1A1, BGLAP, CTNNB1, BGLAP3, SP7, TNFRSF11B, RUNX2
PMC3089033 F8: FLII, BAD, PDK1, SGK3, FOXO3
PMC3089810 F2: LYN, SRC, BIK, BTK, GRB2
PMC3089989 F2: MAX, ATF1, MAPKAPK2, MAPKAPK3, TIFA, TRAF2, ATF1-PS
PMC3296202 F1: ACE, CXCR4, GLO1, MMP9, ROS1, HIF1A
PMC3092277 F1: LATS2, LATS1, RASSF6, MST1, NF2, CCN2, AMOT, SAV1
PMC3092522 F1: PIK3CA, PTEN, MET, MTOR, IGF1R
PMC3092918 F1: GAL, MAL, GLCE, MET, CIT, TYR
PMC2806300 F8: SMAD3, ZEB1, SMAD2, ZEB2, SMAD4
PMC3094097 F3: TLR2, IRF3, TLR9, HMGB1, TLR4
PMC3095763 F1: MYD88, IL27, STAT2, IRF3, IRF9, CD14, MMP9, TLR4
PMC7022340 F6: GSK3B, APC, TBK1, IRF3, CGAS
PMC3096194 F1: TF, CDKN2A, TRF, CDK4, CDK2, MDM2
PMC3096494 F1: SP1, MEIS1, CD14, TLR4, PBX1
PMC3096496 F6: MBD4, NTHL1, NEIL2, UNG, NEIL1
PMC3096731 F1: RHEB, PTEN, TSC2, TSC1, MTOR
PMC3097389 F1: COQ5, COQ3, COQ2, PDSS2, PDSS1, COQ7, COQ6
PMC3097535 F5: CHRNA3, STAT1, MMP1, CP, MMP1A, PPARD
PMC2713245 F1: SMAD3, GDF11, SMAD2, SMAD4, SMAD7, SMAD6
PMC3099575 F5: ID1, TMPRSS6, HFE, HAMP, SMAD7, BMP6
PMC6444804 F2: POMC, CNTF, FAS, UCP2, AGRP
PMC6830349 F2: CLN3, CDK5, ADRM1, UFD1, YOD1, C2
PMC3103347 F7: SMAD2, STAT1, IFNG, SCGB3A2, SMAD7
PMC7985100 F3: RIPK3, TXNIP, NLRP3, DICER1, MLKL, RIPK1
PMC2728746 F7: SMAD3, MMP2, MAPKAPK2, SMAD1, ENG
PMC3103989 F1: IGF2R, GHRH, PTEN, IGF1, MTOR, SHE, IGF1R
PMC3104248 F1: GSK3B, IRS1, RHEB, TSC2, TSC1, PDK1
PMC5663846 F1: GPR35, HAAO, AHR, PDK1, KMO
PMC4956504 F1: HSD3B6, HSD3B3, HSD17B2, HSD3B2, HSD17B3, SRD5A1
PMC3104927 F6: RELA, TBK1, IRF3, TLR4, TLR3
PMC3106338 F10: CXCL10, TG, APC, OAS1A, OAS1, TRIM21, OAS1G, TSHR
PMC3108097 F1: TWSG1, TF, EBP, XBP1, GDF15, TRF, TFR2, HFE
PMC7003380 F2: CD86, APC, CD80, CTLA4, ICOS
PMC6917045 F2: SRC, UFM1, UBA5, UFC1, ATF4
PMC3109223 F1: RHEB, PTEN, TSC2, TSC1, PDK1
PMC3109595 F5: NRL, ERG, FOXN3, FOXN2, ALX1
